# CREB3L4 (cAMP responsive element binding protein 3 like 4)

Organism: Homo sapiens
Source: RegNetwork

Targets (10):
- CREBBP (CREB binding lysine acetyltransferase)
- DNAJC12 (DnaJ heat shock protein family (Hsp40) member C12)
- PRKX (protein kinase cAMP-dependent X-linked catalytic subunit)
- PRKACB (protein kinase cAMP-activated catalytic subunit beta)
- GSK3B (glycogen synthase kinase 3 beta)
- MITF (melanocyte inducing transcription factor)
- AQP2 (aquaporin 2)
- PRKACA (protein kinase cAMP-activated catalytic subunit alpha)
- PRKACG (protein kinase cAMP-activated catalytic subunit gamma)
- EP300 (EP300 lysine acetyltransferase)
